Organism: Homo sapiens
Source: DSigDB
Evidence: ChEMBL activity

Targets (8):
- JAK2 (Janus kinase 2): Activity 1.31 um; Activity 3.16 um; Activity 4.94 um
- CYP3A4 (cytochrome P450 family 3 subfamily A member 4): Potency 5011.9 nM; AC50 5011.87 nM
- EGFR (epidermal growth factor receptor)
- CYP2C19 (cytochrome P450 family 2 subfamily C member 19): AC50 1995.26 nM; Potency 1995.3 nM
- MAPK1 (mitogen-activated protein kinase 1): Potency 100.0 nM
- CYP1A2 (cytochrome P450 family 1 subfamily A member 2): AC50 501.19 nM
- MAPK3 (mitogen-activated protein kinase 3)
- CYP2C9 (cytochrome P450 family 2 subfamily C member 9): AC50 398.11 nM; Potency 398.1 nM

Compound: 153436-54-5
